Organism: Pseudomonas aeruginosa PAO1
Source: Gene Ontology annotations
Aspect: biological process
Evidence codes: IBA biological aspect of ancestor; IDA direct assay; IMP mutant phenotype

Genes annotated directly (12):
- algB (two-component response regulator AlgB): involved in, IMP PMID:23024348
- algQ (anti-RNA polymerase sigma 70 factor): involved in, IMP PMID:16030202
- ampR (transcriptional regulator AmpR): involved in, IMP PMID:22479525
- gacS (sensor/response regulator hybrid protein): involved in, IMP PMID:11447209
- ospR (transcriptional regulator): involved in, IMP PMID:19943895
- PA2449 (transcriptional regulator): involved in, IMP PMID:23457254
- PA2591 (transcriptional regulator): involved in, IMP PMID:15073293
- PA4870 (hypothetical protein): involved in, IBA
- prtN (transcriptional regulator PrtN): involved in, IMP PMID:8444788
- ptrB (repressor PtrB): involved in, IMP PMID:16109947; IBA
- pvdS (extracytoplasmic-function sigma-70 factor): involved in, IDA PMID:10692351; IMP PMID:15073293; IDA PMID:18047579; IMP PMID:18048935; 2 more
- rhlR (transcriptional regulator RhlR): involved in, IMP PMID:8522523

Further genes annotated to more specific terms (1):
PA3133

GO term: positive regulation of secondary metabolite biosynthetic process
Any process that activates or increases the frequency, rate or extent of secondary metabolite biosynthetic process.
Identifier: GO:1900378
Synonyms: activation of secondary metabolite biosynthesis; positive regulation of secondary metabolite biosynthesis; up regulation of secondary metabolite biosynthesis; up regulation of secondary metabolite biosynthetic process; up-regulation of secondary metabolite biosynthesis; up-regulation of secondary metabolite biosynthetic process
Parent terms: is a positive regulation of biosynthetic process; is a regulation of secondary metabolite biosynthetic process
Regulates: positively regulates secondary metabolite biosynthetic process
Child terms with annotated genes: positive regulation of melanin biosynthetic process (1)
